Factor: CDK9 (cyclin dependent kinase 9) (part 4 of 10)
Species: Homo sapiens
Database: GTRD 20.06
Method: at least one ChIP-seq meta-cluster of the factor in the promoter, -1000 to +100 bp from the transcription start site

Bound genes, continued:
ENSG00000267905, TPR, TRPC6P8, AC110285.2, TIMM23B, IL1R1, TTC6, CACNA1G-AS1, IRS2, ARL6IP5, GPR26, RNF123, ENSG00000283390, SMIM13, ZNHIT2, TTC41P, FAM204A, DXO, PDP2, ENSG00000270322, LCK, ENSG00000267110, ENSG00000279119, ENSG00000258957, AC009560.1,
AC007036.1, PKD1P6, SRPK3, SH3BP4, DACT2, ENSG00000232879, DDX17, ENSG00000273184, TCEA3, SHISA8, CORO6, TMEM129, ID4, RNU6-797P, DLG4, TMEM272, LRRC8D, KCTD19, ARHGAP17, KCTD21-AS1, KAT7, TPI1, TUBA3FP, AVL9, ZNF473-AS1,
MLEC, LAPTM5, DNAJC10, CYP2F1, AC022679.2, RPL12, UTP15, GSE1-AS1, BHLHE40, MDM4, H3C7, TIPARP, MTMR9, ENSG00000251026, ENSG00000204685, RNF149, MIR4453HG, ENSG00000236932, ST3GAL3, NOL4, SRPK1, COMMD6, RNU2-37P, MBL2, AKAP6,
DTD1, CBX3P2, ENSG00000249189, ENSG00000272259, AC019131.1, FSCN1, AC022613.2, ZNF248, SMG5, MZF1, ENSG00000270982, ZNF793, ZNF174, TMEM196, COL5A1, RPS13P3, LYZL1, CNGA1, MT1M, STARD3NL, SCLT1, C1orf50, XRCC3, ADGRL1, LINC01736,
AL157888.1, IGLJ7, MICU2, ENSG00000254760, ROSSALIND, ENSG00000225530, RHOBTB3, ZMIZ1, RAC2, KCNJ5-AS1, RGMB-AS1, BMAL1, EPSTI1, AL645608.4, ENSG00000255730, HSP90AB1, AC090970.2, ZFAND5, SPC24, MIR27B, ZNF821, CCDC74B, ENSG00000260148, ENSG00000253606, RCAN3,
ENSG00000240040, NAA40, MS4A7, EFNB2, AC005972.1, C20orf144, TLCD3A, THBS1, CCRL2, PPM1J, KDELR2, SPESP1, SIX3, ZMYM6, CIMAP2, LGALS1, HARS1, AC011995.1, GPRIN3, KANSL1L, TWF1, EIF2D, REPIN1, MT1JP, AL031705.1,
CD300LD, AL355075.4, IGSF8, ENSG00000260828, ENSG00000263293, ENSG00000261242, APCDD1L-DT, SIGLEC7, CDT1, ENSG00000259529, PPT1, ENSG00000261553, LINC01504, FZD4, IFRD1, ENSG00000281162, PDGFC, HSD17B7, RBM23, CHP1, MYBPHL, ACO2, INTS12, AK3, ZNF667-AS1,
ZNF512, GPR12, DIAPH2, ENSG00000283186, RN7SL173P, MATR3, AC106739.1, GRAMD1B, ENSG00000256164, POU2AF2, CPNE8, HTR2B, ENSG00000250030, FXYD4, AL353803.4, MSANTD3-TMEFF1, IL7R, DENND4A, ZBTB41, PHF13, PCDHB7, ENSG00000259609, BAMBI, ENSG00000257657, ENSG00000227934,
KCTD20, AC134349.1, COL8A2, DSCAML1, SEC61A2, RAD52, NIP7, ENSG00000205716, RAP2B, PIDD1, COPE, KCTD21, KRT18P1, FABP1, ENSG00000272524, AC020558.1, EGR1, AL390728.6, DIP2C, AP000547.3, TRPC2, CATIP, CPA5, RNU6-1061P, TESPA1,
MIR3678, DNAJC11, RNU6-351P, IRF1, ENSG00000256594, AL391095.3, TENT4B, GNG5, ENSG00000261595, SHISA6, LYRM1, LINC01637, BTG2-DT, CYP26A1, SMPDL3B, UGT2B7, DENND11, AC100791.3, ENSG00000262660, ENSG00000243993, ENSG00000233695, MIR1470, H6PD, ENSG00000283182, AC069285.2,
KLF3, PNMT, LIX1L, USP54, ENSG00000254481, AL672277.1, LINC02749, ENSG00000242062, EMG1-1, ANKHD1-EIF4EBP3, AC023347.1, RNA5SP384, SCARNA17, AP003027.1, HLA-F-AS1, IL20RA, ZNF718, ENSG00000223396, SNORD12C, TRA2A, ARHGEF26, ENSG00000214999, ENSG00000279048, ENSG00000256632, LRRN2,
SLC25A4, ENSG00000255085, FAS, FLJ13224, AL008718.2, BACE2, ZNF652, DUSP23, ENSG00000277444, AC130371.1, ILRUN, RNU6-1121P, CDHR1, TSPAN16, RAB22A, FBLN5, FHIP1A, SLX4, PSMD9, ENSG00000258728, ISCA2, PLA2G4A, SNHG21, ATAD3B, ENSG00000227959,
NICN1, NPHP4, H2AZ1, MED22, ZNF714, ENSG00000213197, AC087392.5, ENSG00000215802, SRSF12, STK38, RPP38-DT, ENSG00000223458, ENSG00000215765, GALNT14, IPO9-AS1, NDUFA10, ZNF675, MIR4733, ENSG00000250538, CASP8, AC007292.2, MREG, IL10RB, MYO1B-AS1, PPP2R3C,
TRAM1L1, PPP1R12B, FOS, ZNF575, DUSP4, RDH5, AC026368.1, RALGPS2, RBM42, PNP, TAF10, GNMT, SRF, ADCK2, ENSG00000272645, TMEM120A, DNA2, LNCOC1, DPY19L4, HADHBP1, PPP1R26-AS1, CNTNAP3B, NBAS, ABCA17P, GPR176,
PLCH2, CCT6B, ANKZF1, C2orf69, MOV10, ANKHD1, RPL27AP6, PHTF2, ERCC2, AC018450.1, WNT6, ENSG00000257292, ENSG00000251730, ENSG00000188185, SLC25A39, ATL1, PIGQ, TBILA, CFAP206, LXN, OSBPL1A, ENSG00000283269, AC011498.1, DMXL2, FANCD2OS,
ZNF862, TMEM117, IKBIP, ENSG00000264545, RSPH9, AC006148.1, ARL2-SNX15, DMTN, NCBP2, PILRB, PCGF3-AS1, PLEKHM1P1, AC103952.1, ENSG00000226025, RPS2P46, SPACA1, ZDHHC7, PPP1R13L, ATXN2L, FLJ16779, AL357054.4, ACADSB, ZEB1-AS1, CMTM7, KIFC2,
MYO1C, MAN1A1, MYO3A, TTI2, ENSG00000250316, ACTL6A, FLT3LG, GRID2, P3H1, ENSG00000255627, CEACAM1, RBM20, AC012313.9, RABGEF1, ENSG00000276039, EHD4-AS1, M1AP, KDM4C, ENSG00000264443, ENSG00000241146, OR2V2, HEIH, MAP9, CNGA4, FHIP1A-DT,
HSD17B8, AL033528.2, CXXC1, PML, ENSG00000256925, UBIAD1, LINC01802, RN7SL250P, KDM7A, ZNF680, ENSG00000256500, AC099681.2, SPEG, LSM6, RNU6-563P, TMEM248, UCK1, APOBEC3F, PCGF5, ENSG00000214820, ENO2, STX11, ENSG00000224032, UAP1, ENSG00000279063,
CLCN3P1, DOCK10, PLCB3, TYW1, TIFAB, HSPB1, AL357140.2, PTPRVP, CERK, AC139530.1, ADORA1, AR, ENSG00000265028, LOC100422633, TMEM70, MIR4638, RNA5SP60, AC015712.4, JADE1, WDR11, ENSG00000253633, MIR196A1, GNG2, CASTOR3P, CACNG5,
ENSG00000246334, LOC105373346, TRIM40, AKR1E2, AUNIP, ENSG00000224079, SASH3, LINC00163, HNF1B, CACNG8, ABHD16B, CCDC167, GATAD1, RORA-AS1, ENSG00000213376, DICER1-AS1, ENSG00000259279, RNF34, UTS2R, ACP3, ENSG00000249846, AC106871.1, GSTM3, FAM171A1, UBAP1L,
CEP20, ENSG00000283263, RNA5SP492, NALT1, RNU6-31P, LINC01625, ZNF816-ZNF321P, SLC7A10, FKBP10, PALLD, ARG2, BLOC1S2, BIRC5, FKTN, KLHL38, RNA5SP323, NOL4L-AS1, KAT6A, SYAP1, ARL4D, SIPA1L1, ENSG00000283396, LCOR, GNG7, HHIP,
MAD2L2, HARBI1, TXNDC16, SERINC1, ENSG00000260209, ENSG00000230192, HMSD, THUMPD3-AS1, SLFN12, AC103925.1, CUL4B, LOC107987282, ATP1B1, SPG11, IL1RAPL2, PPIF, NRDE2, ENSG00000228404, SCAMP3, LOC105378482, AC114488.3, ENSG00000250642, LINC01278, KRTAP5-6, FP565171.1,
PGAP3, HSDL1, VMO1, ENSG00000141858, IGLL1, LINC00839, ZNF555, PTCD1, ENSG00000279692, RNASEK, DGKI, ENSG00000225336, CRISPLD1, NUDT4, MPDZ, DRAM2, AC087393.2, ENSG00000237298, HNRNPK, HORMAD2, CALY, CEBPB-AS1, RARRES2P9, NMRK1, SNHG1,
ZNF787, ENSG00000257359, VIPR1, MMACHC, MED6, DIP2B, ENSG00000271938, PCNX2, RNY4, ENSG00000257052, ENSG00000266708, ALKAL2, FOLH1, ABCB10, AC067817.2, PCGF1, DGAT2-DT, KLF15, MAP1A, PURA, TAFA5, ISY1, MICALL2, AC067930.3, MAPKAPK2,
SDR42E1, POLR3A, PRKAR2A-AS1, NEDD1, HDHD3, ZBTB42, LGALS8-AS1, PANK3, ENSG00000242337, AL137802.2, LOC124904546, TNFRSF1B, AKR7L, ENSG00000259669, ACSBG2, ENSG00000266718, AP003064.2, C1QTNF9, LMNB1, HNRNPH3, AC006076.1, PFKFB3, ENSG00000279708, ENSG00000237961, BTBD2,
ENSG00000232298, AC109492.1, NLRP2, PKD2, DHX9, EPHA3, PDLIM7, RNU7-1, ENSG00000265099, LOC124908064, GCNT2P1, ENSG00000254091, ENSG00000224604, ENSG00000261514, RCN2, PLAUR, DSTN, ZC3HC1, BARHL1, AL161729.2, UBE2Z, ZNF99, TMEM245, AC034238.2, AC093915.1,
LINC00680, RBMS2, WWC1, EXOC1, ERMAP, AUP1, ANKH, DDX11, LST1, CLCF1, ENSG00000229259, ZNF692-DT, ENSG00000279777, TPTE2P7, NUDT1, ENSG00000257823, PPEF1, RAPGEF4-AS1, AL049870.3, AC079834.2, PHF19, ADGB, WDFY1, KRTAP5-14P, CHKA,
CCNI2, ANKRD46, AP001453.1, CNN2, LRCH4, AC112219.2, ENSG00000231294, ENSG00000240524, SYT11, NANOS1, RAB3C, ENSG00000213228, RGS18, FSTL5, HIF1A, AC064801.1, RPS3AP28, UBLCP1, AHCTF1, ENSG00000257718, TRMT1L, RPL34-DT, AC007686.3, ABL2, ENSG00000215878,
RN7SL441P, MEX3D, CA11, NBDY, TMEM167B-DT, KDM4A, AC015849.4, ENSG00000145075, ARPC2, DTX1, SENP2, ANKRD63, CFAP161, RN7SL299P, KLLN, RPL7P50, GALNTL6, ZNF763, VANGL1, ENSG00000251537, RBM33, RMND1, SNORA75, LOC105371734, NPHP3,
TRIR, DDX51, AC025752.1, ARMCX2, ENSG00000283563, EIF1B, ENSG00000267629, KANTR, HPCA, THBD, ENSG00000255045, FOXN3, PPWD1, TMEM150B, IGHD6-13, AC121761.2, RCCD1, NIFK-AS1, SRSF3, PCNX3, GTPBP6, SDK2, BACC1, ENSG00000224637, SFTA3,
DGKH, PET100, ERMP1, SLC60A2, AC013553.3, MTMR9LP, ZNF548, PAK1IP1, CTNNA2, PSMB4, SORBS3, HMGB3P22, AC026202.3, CALM2, SPINDOC, CENPW, PLD2, NGF-AS1, POM121L2, ENSG00000171714, MIR532, SNORA37, SMAD9, MINPP1, MIR152,
PDE6D, TRAP1, ENSG00000227660, NADSYN1, CASS4, BSDC1, ENSG00000116957, HGFAC, RNF216P1, ENSG00000231978, RPL23AP7, ENSG00000237054, CYBA, CTBP1-AS, GRM3, SOD1, DRG1, PRKAB1-AS1, AC074194.1, MIR493, ZDHHC6, SGTA, MRPL49, CCDC9B, SEM1,
SLCO5A1, TLE4, LOC105370921, ENSG00000278863, LINC01275, DOK2, LSM2, RNF113B, RPL5P16, RFESD, ENSG00000245468, CDC7, S1PR2, TIMM8B, GNLY, SPRYD3, SLC27A5, GDPD5, RUVBL1, ENSG00000255326, AL161668.4, PIN4, RNU6-1186P, CSTA, ALK,
HAUS8, LOC100420096, MRPL42, RPS28, LYSMD3, AC074131.1, ENSG00000262471, ITGB3BP, BTBD19, RPL30, SELENOI, AF106564.1, H1-0, CLCNKA, AFG2A, NDUFA12, ENSG00000228274, MAEA, ZNF747, CRYBA1, ADISSP, IFI27L2, MIR4323, TRIM36, RBM28,
ASCL2, FXYD2, ZC3HAV1L, ZNF829, IRX5, LINC01739, S100B, LRRC63, RNU4ATAC11P, MYO5B, ENSG00000261774, KRTAP5-AS1, SLC43A1, EGFR, AC072039.2, DBN1, ACSM3, LRRC37A15P, DHRS4L2, AC239800.2, ECI2, LOC107986837, TMEM225B, ENSG00000269761, ATF7,
AC005280.1, FSD1, ENSG00000228667, HOXB2, LILRA4, SLC16A2, CCR3, SSBP3, HLA-F, AC093248.1, ENY2, TESMIN, ZNF641, OGFRL1, BRD8, PNMA8B, MECP2, AC110285.5, LOC124904544, AKAP8, Z98752.4, MIR7848, AL138995.1, ENSG00000220734, WDHD1,
ABCB6, NAB2, ACOT7, AP006287.2, ENSG00000264659, DNAAF2, EID1, PANK2, SPDYA, LNC-LBCS, CLN8-AS1, RAB40AL, ENSG00000226942, CALR, PPEF2, SAT1-DT, DGKD, EEIG2, FBXL14, PROZ, RNY1P11, ENSG00000125695, KIZ, HOPX, ENSG00000232334,
MDM2, ARMH3, BMPR1B, MIR145, AC064836.3, ANKRD11-AS2, BBS9, TUBAP15, CDH24, MPC1, ENSG00000234789, WAC, TANGO6, RPL17, FMO1, RNF2, AL161645.1, SERAC1, CHURC1, MEST, AC233976.1, SNORD5, ARFIP2, PLTP, PHLDA1-AS1,
SNHG18, SYNJ2BP-COX16, LINC02288, IK, LOC124902108, KLHDC7B-DT, PAF1, MILR1, FAM241B, ACOX2, UBE2Q2, NTAN1P3, CHD3, ATP1B3, EIF3M, PPIP5K2, TUBGCP3, GJC2, MIR6835, MS4A14, FBXO15, TAF13, HACD3, GALNT13, FAM181A-AS1,
EXTL1, LEPROT, WDR26, PARD3, LINC02633, RLN2, ENSG00000229485, ENSG00000202360, IFT80, TRAF3IP3, PFKP, CATSPERG, REXO1, STPG2, AFG3L2, ENSG00000224260, ARAF, AASDHPPT, MIR203B, MYCL-AS1, SNORD28, AQP6, KPNA4, EVPLL, FZR1,
PSORS1C1, PUSL1, LINC01854, HAT1, LAIR2, ENSG00000235338, IQUB, RSPO2, FAM87B, SYT12, LINC02404, TRAF3, MIR4654, FLJ33534, ZNF784, ENSG00000267179, LOC101927708, AL132712.1, ENSG00000231566, ENSG00000239607, EYA3, USP22, PFDN6, TRIT1, BLOC1S6,
LENG8, PPM1K-DT, MIR3684, MIR3193, NUMA1-AS1, GAA, CA5BP1, EOLA2-DT, ENSG00000279010, ACCS, ZBTB46, LINC01262, HSD17B11, MIR4716, ENSG00000264860, TAPT1-AS1, BOK, HK3, ENSG00000280241, GGCTP1, ENSG00000197214, ENSG00000256917, SLC67A1-AS, IL34, KRT18P67,
GAS6-DT, ENSG00000213453, H2AC20, CLSTN2, ENSG00000235500, ENSG00000182621, RNA5SP304, ENSG00000183586, HSD17B6, LAMTOR1, MRTFA, AC007879.3, ENSG00000225979, TMEM69, MSX1, CDKN2B, AC020765.2, TNFRSF17, SLC12A5, MAP3K12, ENSG00000271071, ENSG00000248245, CXXC4, SERINC4, ENSG00000263212,
PGM2, FAM162A, PALS2, ENSG00000204352, AL360270.3, ENSG00000227491, THRB, TNPO2, DLG2, SF3B5, DLX1, ENSG00000237331, GLUD1P3, ENSG00000251405, RPL32P37, ZBTB39, PMPCB, DENND4C, MIR4513, ENSG00000219163, ENSG00000267676, PPIG, IRF7, CILK1, PCDHGA10,
AC022098.2, DFFB, ARMC10, CIB3, ENSG00000272921, ENSG00000224861, TECR, CACNB4, ENSG00000240359, CD33, ENSG00000256552, AC092667.1, WDFY4, SRPK2, AC010536.3, NEUROG3, CRTAP, ATOSB, ENSG00000250091, NDUFA11, AC007991.2, AC025162.2, ALKBH4, ENSG00000282988, AL049612.1,
DNAL4, IGHVII-51-2, GSG1L2, AC004067.1, ENSG00000253234, TBC1D8, CCT3, HDIP1, RNF41, SLC6A9, ENSG00000230731, MIR574, P4HA1, LOC100420930, C6orf47, ACTRT3, OSBPL11, AC009509.2, SLAIN1, ENSG00000278039, LOC124900537, ENSG00000283590, KCNQ1, DNAJC22, HCFC1-AS1,
RNU6-107P, AC073050.1, GET1, CMAS, SMARCA4, IGHVII-15-1, SSX3, SEC14L5, TEX54, PPP5D1P, ALKBH3-AS1, AL161668.1, ACAA1, EXOC4, TRGC2, AL596087.3, MUC5B, GAS7, RNU6-919P, C8orf58, BPNT2, DTNA, RABIF, ENSG00000206417, AL445471.2,
PRKAA1, LY86, UQCC4, RTP5, WDR24, CISD1, ARHGAP19, CD200R1L, SYT10, EIF2B4, PYCR3, ENSG00000261485, TNRC6C, ATRX, SYT13, MEIS3P2, IGLV2-28, MTATP6P26, FGD2, KCP, ENSG00000274481, DTL, FXR2, SAYSD1, PPP1R3E,
FHDC1, EIF2S1, ENSG00000260851, IGKV3-20, ENSG00000255198, ENSG00000235563, PYCR2, RAN, CYREN, SIGLEC16, TUBB6, ZEB2-AS1, DDX28, POLK, MYL9, LATS2, ENSG00000267681, SCRT2, SIL1, ACAD11, ENSG00000250517, GPN3, ENSG00000263620, ENSG00000272741, AC114803.1,
ALAS1, TLCD1, SART3, KASH5, AC147067.1, IFIH1, EI24P1, NT5DC4, EPCAM, WDR81, SERINC2, CCDC144CP, LOC105370906, NDUFV3, AC134312.4, UTP4, ENSG00000184414, RPL26P5, AC011816.2, CCDC51, MSR1, PDLIM2, ARID3A, FOLR1-AS1, TIAL1,
LINC01322, SLC7A2, ENSG00000258677, NBPF15, ENSG00000258168, FAF2, GLT8D2, AC022188.1, XRN2, GPR87, ENSG00000268100, SNORD105, PRDM2, BDH2, AC010776.2, ANKRD23, EDC4, PCDH12, AC080078.1, LOC124900428, BBOF1, RALB, FBXL19-AS1, IDH1-AS1, TMPRSS6,
CSNK1A1, TRIM41, MIMS1, SLC35G1, PORCN-DT, ENSG00000230157, ENSG00000273129, EMBP1, TESK2, LINC02366, LDLRAD3, ENSG00000245526, MUTYH, TMEM43, GPX3, CHCHD6, ZMYM3, AC008735.1, RBM41, ENSG00000224565, ENSG00000246095, SUPT4H1, RUNX1T1, SNORA81, LRRC37B,
PTPN21, LSAMP, ENSG00000255091, TMEM274P, RPL7AP65, SLC22A2, ENSG00000213368, CDKL3, ENSG00000237879, ENSG00000236811, ENSG00000234589, NCMAP, NEUROD4, LOC122455340, LINC00857, B4GALT3, ADCY6, RPL37P12, RRAGB, AL133243.3, PYY2, DENND2C, SLC31A1, ZNF232-AS1, C8orf88,
TMEM220, L3HYPDH, MTND6P22, RNFT1-DT, AC125494.1, CNMD, TCAF1, CMTM4, BAZ2B, IGFBP3, MSH2, MED28-DT, P2RX5, TCP11, ENSG00000235297, AC090340.1, ENSG00000260093, DHRS1, AC037450.1, PLXNC1-AS1, AP1AR, ZC3H4, SMAD6, SCD5, ABHD5,
TRIB1, CALCR, ENSG00000216624, BRCA2, MINK1, ENSG00000231207, SRRM3, ENSG00000212978, ENSG00000235555, FAAH2, ENSG00000233766, EDA, HNRNPC, AC036222.1, ARMC7, ENSG00000254678, IL17RA, ENSG00000231470, ESR2, EIF3D, TRBJ2-3, RN7SL861P, MIR1244-4, TMEM169, ENSG00000253288,
TNS2, PDLIM3, ENSG00000213701, ZNF219, ZNF426, TNFRSF13C, BOLA2P3, PTPN2, ENSG00000188223, ENSG00000245322, KCNK12, SLC16A14P1, USE1, CPSF7, MIR320A, ENSG00000213297, ENSG00000230385, CALCOCO1, ANKRD20A8P, LINC00847, ARL6IP1, GHRL, ENSG00000229792, EHBP1-AS1, CNOT4,
ZNF419, SLC36A4, CIAO3, RADX, RPS23, ENO4, TMEM233, MFAP4, IYD, LINC00229, COL27A1, RNVU1-22, CEP97, MAPK4, LOC105377329, PBX1, PACS2, AL160290.1, ZSCAN21, GLO1, QRFP, RNF216, ICAM4, LINC02174, ATP2A1,
SNORD82, P2RY8, NBPF3, SNAI3, AC018697.1, ZDHHC4, CFAP90, SCYL2P1, CLIC4, GRM5, ENSG00000230515, TNFSF4, DYDC2, LINC01132, FUNDC2, AC105105.1, ENSG00000251535, RNU6-160P, SULF1, CLDN16, DCBLD2, LRRC36, KIAA1958, ENSG00000226314, COMMD3-BMI1,
SLC60A1, TRPC1, ZBTB2, ENSG00000229520, ENSG00000257818, CPNE1, NLE1, ENSG00000254854, ENSG00000267046, CDC37, LRRC37A3, H3C11, ZNF644, SLC35B3, MYO15B, SYCP2L, LINC02009, UNC50, CATSPERQ, FAM91A1, EFCAB12, ABT1, CPT1B, INTS10, SCAF11,
ANKRD35, PIM1, SPOCK2, CIRBP-AS1, TMEM222, LETR1, ST13P20, LHX3, NFAM1, FREY1, ENSG00000249240, LRBA, ENSG00000247199, ZBTB17, AC003102.1, ENSG00000213160, LOC100506474, LOC124903931, BLCAP, ENSG00000224097, RPL4, HOXC13-AS, CXADR, AAR2, TMEM68,
CACNA2D3, NEK2-DT, DNAH10, FPGT, ZBTB44-DT, PDSS2, CEP104, SDHAF1, ENSG00000250853, DBH, MROH2A, ENSG00000230061, SLC39A9, ADD2, FAM111A-DT, JDP2, ENSG00000277967, ENSG00000249898, ENSG00000230980, PTPRD-DT, CDK13, ZFY, ENSG00000197943, ENSG00000283064, MIR16-2,
FBXO27, AMD1, STARD4, DNAJC5G, DCPH1, HASPIN, SPICE1, CDKN2A, MSMP, NAA15, ZNF43, LOC100128093, AL139420.2, BORCS8, UBE2R2, C9orf50, GMEB1, ALDH1A2, AKAP1-DT, MIR5093, ARHGDIB, GPLD1, PGRMC1, AP001469.1, AL022157.1,
ENSG00000226862, TRAF6, SLC19A1, ZNF266, ENSG00000176933, R3HDML, DHRS2, GABARAPL3, AC092807.1, CRLF3, TSPAN9-IT1, PANK1-AS1, PDXK, ENOSF1, ENSG00000268510, IL1B, SEMG2, AC013762.1, CHRAC1, ENSG00000277013, ENSG00000260874, ENSG00000276722, RNU6-430P, ENSG00000260174, DNAI7,
PRR18, PHF21B, MPPE1, RPS20P28, LEPROTL1, RAB11A, PPP1CB, ENDOD1, WNT5A, ZNF45, NPC1L1, KIAA0319L, RPS25P7, ZHX3, WDR46, AL357078.1, TMEM163, SETD5, VCAN, LINC02504, ENSG00000258186, ENSG00000258990, EFCC1, LOC645967, AC109464.2,
RILPL2, SPCS3-AS1, C6orf58, FAM222A, ENSG00000279172, PDE1B, TXN, BNC2, ENSG00000279752, PARN, GNG13, SNORD54, AC104964.2, FYCO1, ENSG00000283472, TRNP1, AC020922.3, ADAMTS10, KCTD2, ZNF823, TMEM210, FOXRED2, ENSG00000255361, TIMP4, AAMDC,
AC105137.2, CPEB1-AS1, FNDC3A, APLP2, SOCS3-DT, DNAJB12, AC245140.2, NEMP2, GNG10, CHPF, LIMA1, RPL13A, KCND2, TSC22D2, ZNF837, SNPH, XPA, ZNF518B, BRIX1, KIRREL3, STIMATE, ENSG00000225880, LZIC, AC009716.1, EML3,
CX3CR1, RNU2-71P, HDGFL3, SNAP91, NANOS3, ANKRD40, CPEB1, FGF14-IT1, SF3A1, RLIG1, MYL6B, NAF1, MIR219A1, MAML1, ENSG00000225642, C7orf25, AP000781.1, RNA5SP79, ENSG00000270299, RAB3IP-DT, FBXO46, AFTPH, WFDC5, TRPC6P9, WAS,
ATP8B2, SUCLG1, CCL24, TSHZ1, RNU6-991P, RPS12P6, MRPL43, ARHGAP27, AVEN, RNASEH2B, ENSG00000279397, PINK1, FAM229B, SNF8, AC092944.1, GINS2, FBXO30, HSPA8P1, HOXA11, TGFB3, DYRK4, RNA5SP75, COPS5P2, RBPMS2, EIF1AX,
ENSG00000228839, MERTK, RNA5SP532, ENSG00000267952, TRBV7-2, CYP26B1, MIR1282, LOC102724135, LRRC27, RNF139, SNORD35B, PRRT3-AS1, COL26A1, KIAA1191, ENSG00000254105, MIOS, RAMAC, NRXN3, LMOD1, PVALB, OSGIN1, LDHAL6A, ENSG00000229703, DSE, NEK9,
DNAJB5, AC013726.1, FLYWCH1-AS1, THOC2, RNU6-1160P, GAB1, AC002310.4, SFRP4, ENSG00000226425, ENSG00000235051, HMGB2, AC003101.2, RNU6-522P, ENSG00000279656, ENSG00000240122, TPD52L1, CBX8, NFIL3, TENM4, RPS15A, TJAP1, PDCL, DCAF6, ENSG00000258924, TMEM42,
ACOX3, GSDMA, BX323046.1, RGS12, AL110503.1, DTHD1, SGIP1, RPL37A, GMDS-DT, SPATA20, PRSS55, MBD4, COX6CP14, FNTA, LOC347097, MIR3150BHG, CIMIP1, RPP25L, MAN2A1, ENSG00000259273, NRF1, RBBP5, MROCKI, ZDHHC24, GSAP,
ENSG00000268575, NPM1P40, LRP10, BNIP3P33, KANK3, RPS18P7, COXFA4L3, TMUB2, LINC01291, TRAK1, RELCH, BCL11A, ENSG00000234383, SOWAHA, RN7SL346P, ESRP2, CFAP65-AS1, LINC01668, ELOB, MIR378A, ECM1P1, ENSG00000259228, ENSG00000260870, AL136038.2, RBP5,
ARHGEF16, TMEM242, PDYN-AS1, ENSG00000235988, RAB6D, KIF26B, CSRNP2, SMURF2, STK32A, LCN2, ANXA9, LOC124906712, AL137784.2, ENSG00000225795, ENSG00000244295, CDKL2, ENSG00000213697, VAMP1, ENSG00000273171, CEMIP, EIF2B1, ST8SIA1, HES4, OAZ3, HDAC7,
KLHL24, DANCR, ST13, ENSG00000225850, OTOP2, SEC23A-AS1, TRIQK, LRRIQ3, MIR3609, AP000345.2, TRPM6, ENSG00000248278, STARD7, HERC2P3, ATP4A, DDI2, FBLN2, AL359551.1, CST7, TMEM160, AC134772.1, LYLDT1, MIR6790, CRTC3-AS1, POLE3,
THAP4, AC084864.1, SIRAL2, SLC16A4, KIAA0319, ENSG00000230313, ENSG00000265888, PROC, PLXNA3, KDSR, CT66, ENSG00000228125, COMMD3, IGKJ1, LARP1BP2, MKRN1, DCC, POMP, ENSG00000253535, UQCRC2, CLDN4, NOSIP, Y_RNA, ENSG00000203761, SLC22A17,
AC108449.1, CDCA3, RAI2, PDE4B-AS1, C1QBP, Z97653.1, RAPGEF4, TMEM45A, ZBTB5, ZNF184, ANKRD6, MRPS7, FGR, IMMP2L, CLCC1, RNF5, ATP13A2, ARF4, PCDHGA8, ENSG00000228933, RRS1, MYO1G, FOXH1, HSPA8, AL136115.1,
ZNF473CR, KIF27, ATOSA, TULP4, FAM86FP, GIMAP1-GIMAP5, TSEN54, AHCYL2, LINC00607, AC079988.1, DNAAF1, TRIM16, MIR6127, ENSG00000267477, ZNF407, ENSG00000283224, KCNIP2, EHD4, TRGV5, LINC01843, ENSG00000274272, FUS, CDH8, BHLHE22-AS1, TMEM205,
ZNF382, TUBB8P1, AC011445.2, APAF1, EIF5A2, ENSG00000223935, RAD9A, AL132857.1, CDK7, AEBP1, RARA, CD163, AL592430.1, ENSG00000283635, TWNK, ENSG00000231703, ALDH9A1, TRAJ10, LINC01270, METTL18, NDUFB11, EXOC2, ZC3H13, YEATS4, RN7SK,
PACSIN3, LOC100420658, LOC100128548, KIAA0586, ENSG00000260729, ENSG00000277748, TRIM3, AC093459.1, ZNF695, SLC22A3, ENSG00000279957, RNU5E-6P, CBL, RNU6-284P, KBTBD6, AGFG2, ENSG00000214772, ATP5F1A, KCNC2, ZNF329, ZPR1, AC106886.3, ENSG00000226370, TMEM100, PITPNB,
ENSG00000264031, RN7SL650P, XKR4-AS1, LINC01547, MTCO3P39, HAPSTR2, KIAA1549L, NRP1, AC025048.1, ABALON, RPL13AP19, SSPN, STAP1, TMPO-AS1, GMPR, SLC25A1, AL611929.1, TNK2, RNA5SP74, P2RY13, MARCHF8, MRPS22, RPL8, SPEF1, SYTL4,
EMC7, RIC3, SGMS1, DNAAF4-CCPG1, MAK16, ENSG00000235316, HNRNPH1, ENSG00000280109, RIGI, AC016687.2, AC011455.1, MIR345, AL512785.1, SRP54, TMEM141, ANTXR2, DUS2, SAP30, CLDN15, LYG2, PCTP, CRBN, HIVEP1, TTI1, JAKMIP1,
RPL7AP47, G0S2, AMBP, PIWIL1, NYAP1, SNORD83B, UBALD2, TRMT11, LINC02777, UQCRB, VAMP4, SACK1B, TROAP-AS1, UBE2M, ATAD2B, KPNB1, AC106795.3, CYRIA, MIR6749, CCNK, FIBP, MCM7, AC009118.1, FBXO39, STX2,
MAP3K1, PDE7B-AS1, DYRK3, LINC00173, AP000894.4, ENSG00000274693, C19orf53, ZYG11A, ENSG00000259098, PREP, ZNF677, ALDH3B1, ENSG00000232230, BCL9, AC093916.1, AQP1, CPXM1, RNVU1-7, NT5C1A, DNAJC27, SNORA5B, COA1, MRM2, LOC124900424, ZFP57,
VLDLR-AS1, CELSR2, ZNF709, ANKRD2, PPIC, ENSG00000254223, NAA38, ENSG00000269026, APPL1, RRM2, TNFAIP3, ENSG00000240216, PCSK9, RAP1A, MIR4257, ENSG00000258568, ENSG00000257808, ENSG00000283233, RAMP3, AC006042.1, ZNF790-AS1, GUF1, RAB30, AL590302.1, AL035420.3,
ENSG00000271888, ZNF627, SPAG6, SNX2, AC068473.5, SNORD22, NUSAP1, ENSG00000261575, RNU6-125P, PIK3CB, MIR375, VGLL4, SLC16A6, ENSG00000270788, MIR130AHG, R3HDML-AS1, MIR4505, NAGLU, AC064807.2, COLEC12, KRTAP10-2, PELI1, TAF3, SMIM26, SPOUT1,
GATA3, ENSG00000279803, LINC02381, AL009181.1, MIR3181, LDB3, PLAAT2, IDH3B, PRNT, BCL7C, MAN2B2, BLTP1, KRT36, ENSG00000267598, ZNF778, SGPL1, DUX4L18, DCTN2, LIPC, AC131391.1, TSLIG3B, POLA2, MAP2K4P1, GPRIN1, H2AC25,
ENSG00000249421, ENSG00000268744, MT-ND2, NEDD8, DENND10, ENSG00000224968, TMEM41B, ENSG00000278333, FILIP1, SKOR1-AS1, ENSG00000277968, RMDN1, SEC62, ZC3H7A, ENSG00000264970, FCHO1, SEC24D, ENSG00000215477, MBD3, AIG1, KRABD4, DNAJC14, FBLN7, AL139424.1, RNA5SP221,
TM6SF2, LARP4B, CCNE2, RENBP, IGKJ5, GOLGA4-AS1, ENSG00000280561, LINC00479, COQ6, DUSP5, ZNF408, MCM10, CCR5AS, ABRAXAS1P1, DUOX1, BBS10, CD69, BICRAL, ENSG00000282933, HSD11B1L, THUMPD3, DAZAP2, PSMC1P2, ABCF3, RAB19,
SNHG25, ROMO1, FEM1B, AC013451.2, AC112907.1, MIR4645, CYP2R1, CDK5RAP3, GIMAP4, OXTR, CYP51A1-AS1, MLST8, MTA1-DT, ENSG00000232431, TRGV5P, TOPBP1, B3GAT2, ENSG00000281656, NOX4, ENSG00000278999, ADAM9, RNF43, AC003965.2, ENSG00000280166, AC040904.1,
AASDH, ODC1, NDUFB7, ENSG00000267475, RNF150, ENSG00000236200, NLRC3, EIF4A2, AC118754.2, ENSG00000264187, SLC39A14, ENSG00000260000, BTN2A3P, IQSEC1, MYEOV, TXNDC2, PJA2, SEPHS1P6, GPR132, BTN2A1, HOXA5, RNU6-79P, NBPF25P, AC007308.1, AMER3,
C8orf34, BDNF-AS, KEAP1, ENSG00000159239, ZNF18, EBLN3P, FAM221A, RNA5SP185, OTUD6B, PIGX, ATP5F1B, P2RX5-TAX1BP3, PMS2P4, ANGPTL4, SLC27A1, STON2, GMPPA, AC024614.1, ENSG00000262304, AC007100.1, MAP4K2, SMYD3-AS1, LOC115308161, ENSG00000224670, MRPS18B,
NKILA, OTUD7A, ENSG00000256742, BAP1, ENSG00000233099, TMC3, LOC124906379, ENSG00000275033, GARNL3, ZC3H11A, ZHX1, CPSF6, MGAT5, EPHB1, CNBD2, HRH2, PPP2R5A, WDFY3, GSPT1, TTLL10, ELOC, SEPHS1, TRPM8, GLB1L3, ENSG00000270446,
AL391069.1, AC104564.3, AC007834.1, C22orf23, AL450468.1, ANGPT1, IPO11, GABRA2, ENSG00000223635, AL713866.1, TOP1MT, RNVU1-14, AC135178.4, ENSG00000255606, ENSG00000281620, CTCF, MLH3, B4GALNT3, PRLR, MT-TV, ENSG00000279363, FAAH, MOCS2-DT, IFT122, RPL21P103,
TRADD, HRK, GFPT2, TESC, ENSG00000226427, RSU1, TRBV5-4, RRAGD, AC009063.1, LRRC37A17P, ENSG00000273472, CHST12, SGO2, STARD6, ENSG00000253477, AL157400.5, WDR20, RPUSD4, ENSG00000259661, LCN12, AC015871.4, ALPP, LPXN, MFSD6, TIGD3,
APOL4, ENSG00000267245, LOC124902629, P3H4, GTPBP4, RTP3, CTXN1, LIX1, RAP1B, ENSG00000249056, HINT3, ZNF322, ECEL1, PIEZO1, TECPR1, LY86-AS1, RNU6-1177P, ENSG00000282836, ENSG00000260475, SGK3, ENSG00000267002, MIR190B, H2BC16P, ZNF25-DT, TTC39C-AS1,
RPL7L1P21, ERCC3, MRI1, ENSG00000269800, LINC01143, CAPN15, ENSG00000269469, MT-TL2, ABO, PABIR1, ZMAT4, AC027644.3, ENSG00000248121, NDUFB9, NPM3, PRKACA, TBC1D10B, AL137856.1, CIDECP1, SEZ6L, ST3GAL4, TMEM191A, ENSG00000225511, TEX55, ZNF536,
SPATA4, PERP, FADS6, ENSG00000227946, TMED8, RGS4, SCARF2, FRMD5, SIK3, CYTH4, GALK2, ZNF770, LOC441179, NME1-NME2, MMUT, TRAPPC10, PPP1R21, LINC01494, SLC71A2, SCAND3-AS1, S100A2, PAIP2, HERC2P2, GSKIP, RN7SKP235,
ENSG00000270914, AL049796.1, METAP2, FAT4, ENSG00000231170, NELL1, MCCC2, SNRPA1-DT, TMEM54, MT-ATP8, PDILT, AC005546.1, MCM6, RASSF1-AS1, RIN3, CCNB1, VIM-AS1, AKAP5, NEPRO-AS1, TRBV25OR9-2, LARP7, IKBKB, CENPT, MIR4490, ENSG00000250568,
BTG3-AS1, ENSG00000223749, RPL7P29, IRAK1, MECR, GDE1, PTGES3L, MS4A15, TUT7, PAX7, S100A5, RCOR2, URB2, SNORD23, LOC124902013, HSF1, RAP2A, ENSG00000283155, CGGBP1, TMC5, SNHG5, ACADVL, AZU1, SMCR8, EFCAB5,
PSMA5, ZNF790, THNSL2, ZNF22-AS1, CEP120, RNU6-765P, SCML4, AC005180.1, PIK3R4, FAM89A, CYP11B1, TRPM5, HSF4, CDC42EP2, LINC02756, ENSG00000196741, KHSRP, ENSG00000270714, NCSTN, PDE9A, KLHL4, MOB2, PTCHD3, CBX6, CETN3,
PTH2, BAZ2A, PPP1R16B, TMEM217, BRD1, AC096649.1, ENSG00000267760, MIR148A, AC010761.5, MECOM, RNU6-9, TSLIG3C, IMP4, PTGES3L-AARSD1, TP63, AC009720.1, CRYAB, AL513122.2, ERG28, SEC23B, R3HCC1, LINC02642, PARK7, ENSG00000253884, AL583722.1,
C20orf173, DCXR-DT, S100A4, NSUN4, SCN8A, TSNAXIP1, EPS8L2, BICD2, WDR12, RN7SKP11, NDUFAF1, LOC645266, JAGN1, FKBP3, SPMAP2L, GSX2, USP20, EEF1B2P8, GNPDA1, ZNF702P, CDCA7L, PARVG, SLC23A2, SEC24B, COX7A2,
TNFSF12-TNFSF13, AC090826.2, MIR4482, HPRT1, ENSG00000130703, KAT8, AC005381.1, CCNC, FOXN3-AS1, STAU2, SNORA5A, FGF11, F5, BSG, MIR124-3, C1orf162, AC091045.1, ARAP2-AS1, CEP95, ESPL1, AC121764.1, SLC41A3-AS1, C20orf203, SH3D19, MTRES1P1
